# L-histidine catabolic process

Organism: Caenorhabditis elegans
Source: Gene Ontology annotations
Aspect: biological process
Evidence codes: IBA biological aspect of ancestor; IEA electronic annotation; IMP mutant phenotype

The chemical reactions and pathways resulting in the breakdown of L-histidine.

Genes annotated directly (4):
- amdh-1 (putative imidazolonepropionase): involved in, IEA; IBA
- cpin-1 (Amidohydrolase-related domain-containing protein): involved in, IBA
- haly-1 (Histidine ammonia-lyase): involved in, IMP PMID:21455490; IEA; IBA
- uroc-1 (putative urocanate hydratase): involved in, IBA

Identifier: GO:0006548
Synonyms: histidine breakdown; histidine catabolism; histidine degradation
Parent terms: is a amino acid catabolic process; is a aromatic amino acid catabolic process; is a imidazole-containing compound catabolic process; is a proteinogenic amino acid catabolic process
